Disease: Oculopharyngeal muscular dystrophy
Species: Homo sapiens
Database: Orphanet rare diseases and associated genes
Description: A rare, adult-onset, progressive myopathy characterized by progressive eyelid ptosis, ophthalmoplegia, dysphagia, dysarthria and proximal limb weakness.
Identifier: ORPHA:270
Parent terms: is a Rare disorder with ptosis; is a Progressive muscular dystrophy; is a Rare genetic neuromuscular disorder with ocular motility/alignment anomaly; is a Rare neuromuscular disorder with ocular motility/alignment anomaly

Associated genes (1):
- PABPN1 (poly(A) binding protein nuclear 1): disease-causing germline mutation(s), PMID:20301305
